cangrelor
Homo sapiens, Harmonizome dataset CTD Gene-Chemical Interactions

Link: http://ctdbase.org/detail.go?type=chem&acc=C117446
Set type: chemical
Association: gene-chemical associations by manual literature curation
Measurement: association by literature curation

Genes (7):
F3, GPR17, ITGA2B, ITGB3, P2RY12, SELP, SYK
